Organism: Homo sapiens
Source: Harmonizome dataset HMDB Metabolites of Enzymes
Set type: metabolite
Association: protein-metabolite associations by manual literature curation
Measurement: association by literature curation

Genes (57):
PIGP, PIGQ, PIGU, PIGK, PIGN, UGCG, PLEKHA8, ACER1, SMPD3, PIGS, PIGZ, CD1E, GBA1, PIGH, PIGO, PLEKHA8P1, GLTP, PIGA, CERS1, CD1A, PIGV, SMPD4, ASAH2B, SMPD2, B3GALT5,
KLRB1, CD1B, LBP, PIGF, CERT1, CD1D, ENPP7, ABCA7, B3GNT5, PIGY, GALC, PIGG, ASAH2, CERS5, SMPD1, PIGM, CD1C, PIGX, GM2A, PIGB, PIGL, ACER2, CPTP, PIGC, GBA2,
GLTPD2, ASAH1, PIGW, NPC2, PIGT, GPAA1, GBGT1

Gene set: Lactosyceramide (d18:1/18:1(9Z))
Link: http://www.hmdb.ca/metabolites/HMDB11592
